microRNA set: MED17
Species: Homo sapiens
Database: miEAA, NPInter mature

microRNAs (81):
hsa-miR-1299 hsa-miR-26a-2-3p hsa-miR-101-3p hsa-miR-488-3p hsa-miR-1224-3p hsa-miR-519d-3p hsa-miR-376c-3p hsa-miR-876-5p hsa-miR-548t-5p hsa-miR-302a-3p hsa-miR-302d-3p hsa-miR-548f-3p hsa-miR-186-3p hsa-miR-3065-3p hsa-miR-30a-3p hsa-miR-384 hsa-miR-520e-3p hsa-miR-373-3p hsa-miR-526b-3p hsa-miR-944 hsa-miR-126-3p hsa-miR-590-3p hsa-miR-548g-3p hsa-miR-185-3p hsa-miR-3120-3p
hsa-miR-30d-3p hsa-miR-548x-3p hsa-miR-302e hsa-miR-3182 hsa-miR-2054 hsa-miR-520d-3p hsa-miR-382-5p hsa-miR-2113 hsa-miR-656-3p hsa-miR-520a-3p hsa-miR-578 hsa-miR-875-3p hsa-miR-520c-3p hsa-miR-148a-3p hsa-miR-3167 hsa-miR-548a-3p hsa-miR-340-3p hsa-miR-1297 hsa-miR-20b-3p hsa-miR-142-3p hsa-miR-570-3p hsa-miR-3148 hsa-miR-5590-3p hsa-miR-543 hsa-miR-520h
hsa-miR-4735-5p hsa-miR-372-3p hsa-miR-93-3p hsa-miR-520g-3p hsa-miR-217-5p hsa-miR-302c-3p hsa-miR-4261 hsa-miR-330-3p hsa-miR-520b-3p hsa-miR-106b-3p hsa-miR-493-3p hsa-miR-1236-3p hsa-miR-520a-5p hsa-miR-302b-3p hsa-miR-340-5p hsa-miR-520f-3p hsa-miR-576-3p hsa-miR-17-3p hsa-miR-548d-3p hsa-miR-616-3p hsa-miR-30e-3p hsa-miR-106a-3p hsa-miR-3143 hsa-miR-544a hsa-miR-520d-5p
hsa-miR-613 hsa-miR-548e-3p hsa-miR-561-3p hsa-miR-6835-3p hsa-miR-218-1-3p hsa-miR-20a-3p
